Slc65 family of npc-type cholesterol transporters (SLC65)
Drosophila melanogaster, FlyBase gene groups

Identifier: FBgg0001663
Parent terms: subgroup of Transmembrane carrier proteins (SLC)

Members (2):
- Npc1a (Niemann-Pick type C-1a)
- Npc1b (Niemann-Pick type C-1b)
